Organism: Nakaseomyces glabratus CBS 138
Source: Gene Ontology annotations
Aspect: biological process
Evidence codes: IEA electronic annotation

Genes annotated directly (1):
- CAGL0K09922g: acts upstream of or within, IEA

Further genes annotated to more specific terms (4):
CAGL0D04312g, CAGL0L11792g, CAGL0M03553g, CAGL0K07117g

GO term: regulation of mRNA stability
Any process that modulates the propensity of mRNA molecules to degradation. Includes processes that both stabilize and destabilize mRNAs.
Identifier: GO:0043488
Parent terms: is a regulation of RNA stability; is a regulation of mRNA catabolic process
Child terms with annotated genes: regulation of mRNA stability involved in response to stress (1); mRNA stabilization (1); mRNA destabilization (2)
